Organism: Rattus norvegicus
Source: Gene Ontology annotations
Aspect: molecular function
Evidence codes: IEA electronic annotation; ISO sequence orthology; ISS sequence or structural similarity

Genes annotated directly (2):
- Ppip5k2 (diphosphoinositol pentakisphosphate kinase 2): enables, ISO
- Ppip5k1 (diphosphoinositol pentakisphosphate kinase 1): enables, ISS; IEA; ISO

GO term: inositol hexakisphosphate 1-kinase activity
Catalysis of the reaction: 1D-myo-inositol hexakisphosphate + ATP = 1-diphospho-1D-myo-inositol 2,3,4,5,6-pentakisphosphate + ADP.
Identifier: GO:0052723
Parent terms: is a inositol hexakisphosphate kinase activity
